Set: GOBP_LYMPHOCYTE_HOMEOSTASIS
Species: Homo sapiens
Database: MSigDB 2026.2.Hs, GO biological process
Description: lymphocyte homeostasis
Exact source: GO:0002260

Members (51):
- PSMB10 (proteasome 20S subunit beta 10)
- JAK3 (Janus kinase 3)
- MIF (macrophage migration inhibitory factor)
- PSMB11 (proteasome subunit beta 11)
- CAMLG (calcium modulating ligand)
- TSC22D3 (TSC22 domain family member 3)
- TNFSF13B (TNF superfamily member 13b)
- PSMB1 (proteasome 20S subunit beta 1)
- BCL10 (BCL10 immune signaling adaptor)
- PACS1 (phosphofurin acidic cluster sorting protein 1)
- PSMA3 (proteasome 20S subunit alpha 3)
- TNFAIP3 (TNF alpha induced protein 3)
- PPP2R1A (protein phosphatase 2 scaffold subunit Aalpha)
- PMAIP1 (phorbol-12-myristate-13-acetate-induced protein 1)
- DOCK10 (dedicator of cytokinesis 10)
- PSMB8 (proteasome 20S subunit beta 8)
- FOXP3 (forkhead box P3)
- SIVA1 (SIVA1 apoptosis inducing factor)
- GAPT (GRB2 binding adaptor protein, transmembrane)
- MEF2C (myocyte enhancer factor 2C)
- TNFSF13 (TNF superfamily member 13)
- TNFRSF13B (TNF receptor superfamily member 13B)
- FADD (Fas associated via death domain)
- LYN (LYN proto-oncogene, Src family tyrosine kinase)
- PSMA2 (proteasome 20S subunit alpha 2)
- TRAF3IP2 (TRAF3 interacting protein 2)
- FOXN1 (forkhead box N1)
- GPR15LG (G protein-coupled receptor 15 ligand)
- WDR37 (WD repeat domain 37)
- AIM2 (absent in melanoma 2)
- PSMA6 (proteasome 20S subunit alpha 6)
- TNFSF14 (TNF superfamily member 14)
- PSMA7 (proteasome 20S subunit alpha 7)
- PSMA1 (proteasome 20S subunit alpha 1)
- RIPK3 (receptor interacting serine/threonine kinase 3)
- FAS (Fas cell surface death receptor)
- PPP2CA (protein phosphatase 2 catalytic subunit alpha)
- PSMB3 (proteasome 20S subunit beta 3)
- LGALS2 (galectin 2)
- PSMA4 (proteasome 20S subunit alpha 4)
- SIT1 (signaling threshold regulating transmembrane adaptor 1)
- PSMA5 (proteasome 20S subunit alpha 5)
- PSMB2 (proteasome 20S subunit beta 2)
- DOCK11 (dedicator of cytokinesis 11)
- AKT1 (AKT serine/threonine kinase 1)
- PSMB4 (proteasome 20S subunit beta 4)
- PSMB9 (proteasome 20S subunit beta 9)
- CD74 (CD74 molecule)
- LGALS9 (galectin 9)
- ZC3H8 (zinc finger CCCH-type containing 8)
- NCKAP1L (NCK associated protein 1 like)
